# positive regulation of intracellular protein transport

Organism: Caenorhabditis elegans
Source: Gene Ontology annotations
Aspect: biological process
Evidence codes: IMP mutant phenotype

Any process that activates or increases the frequency, rate or extent of the directed movement of proteins within cells.

Genes annotated directly (3):
- snpn-1 (SNAPIN protein homolog): involved in, IMP PMID:22916203
- unc-104 (Kinesin-like protein unc-104): involved in, IMP (has input egl-3; has input egl-21) PMID:12657671
- glo-2 (Biogenesis of lysosome-related organelles complex 1 subunit 6;Biogenesis of lysosome-related organelles complex 1 subunit 7): involved in, IMP PMID:22916203

Further genes annotated to more specific terms (5):
- plc-1 (1-phosphatidylinositol 4,5-bisphosphate phosphodiesterase epsilon-1;Phosphoinositide phospholipase C)
- ulp-4 (Ubiquitin-like protease 4)
- cnt-1 (ANK_REP_REGION domain-containing protein;Arf-GAP with coiled-coil, ANK repeat and PH domain-containing protein 2;Truncated cnt-1)
- dkf-1 (Serine/threonine-protein kinase dkf-1)
- arf-6 (ADP-ribosylation factor 6)

Identifier: GO:0090316
Parent terms: is a positive regulation of intracellular transport; is a regulation of intracellular protein transport; is a positive regulation of protein transport
Regulates: positively regulates intracellular protein transport
Child terms with annotated genes: positive regulation of protein import into nucleus (3); positive regulation of endosome to plasma membrane protein transport (2)
